Organism: Xenopus tropicalis
Source: Alliance of Genome Resources disease annotations
Evidence codes: IEA electronic annotation

Associated genes (5):
- fgfr3 (fibroblast growth factor receptor 3 (achondroplasia, thanatophoric dwarfism)): implicated via orthology, IEA based on FGFR3 (Hsa)
- hras (HRas proto-oncogene, GTPase): implicated via orthology, IEA based on HRAS (Hsa)
- nek9 (NIMA-related kinase 9): implicated via orthology, IEA based on NEK9 (Hsa)
- nras (neuroblastoma RAS viral (v-ras) oncogene homolog): implicated via orthology, IEA based on NRAS (Hsa)
- pik3ca (phosphatidylinositol-4,5-bisphosphate 3-kinase catalytic subunit alpha): implicated via orthology, IEA based on PIK3CA (Hsa)

Disease: epidermal nevus
A skin disease characterized by localized epidermal thickening with hyperpigmentation that develops at or shortly after birth.
Identifier: DOID:0111162
Synonyms: epidermal naevus; nonepidermolytic keratinocytic nevus
Parent terms: is a skin disease; is a Nevus
